AFD (part 1 of 2)
Caenorhabditis elegans, WormBase anatomy annotations

Neuron class of two ciliated neurons that are part of the amphid sensillum; the endings of AFD have numerous villi, which poke into the amphid sheath cells.

Identifier: WBbt:0005662
Parent terms: is a amphid neuron; is a thermosensory neuron; is a carbon dioxide sensory neuron
Child terms with annotated genes: AFDR (369); AFDL (485)

Genes expressed here (15):
- acs-4 (long-chain-fatty-acid--CoA ligase): enriched, WBPaper00061340; WBPaper00061818
- B0222.1 (CX domain-containing protein): enriched, WBPaper00050344; WBPaper00061340; WBPaper00065158
- droe-4 (dietary restriction over expressed): enriched, WBPaper00061340; WBPaper00061651; WBPaper00065158
- F13H10.9 (uncharacterized protein): enriched, WBPaper00061651; WBPaper00061818; WBPaper00065158
- F37A4.6 (uncharacterized protein): enriched, WBPaper00050344; WBPaper00061651; WBPaper00061818; 1 more
- F44E5.5 (Heat shock protein 70): enriched, WBPaper00050344; WBPaper00061340; WBPaper00061651
- F46F2.5 (CDT1 domain-containing protein): enriched, WBPaper00050344; WBPaper00061818; WBPaper00065158
- F46H5.3 (putative arginine kinase F46H5.3): enriched, WBPaper00061651; WBPaper00061818
- gcy-8 (Receptor-type guanylate cyclase gcy-8): enriched, WBPaper00050344; WBPaper00061651; WBPaper00061818; 1 more
- ndk-1 (Nucleoside diphosphate kinase): enriched, WBPaper00061651; WBPaper00061818
- nex-4 (Annexin): enriched, WBPaper00050344; WBPaper00061651; WBPaper00061818; 1 more
- T06G6.3 (Coiled-coil domain-containing protein 146): enriched, WBPaper00061651; WBPaper00061818; WBPaper00065158
- T06G6.4 (FAM184 domain-containing protein): enriched, WBPaper00050344; WBPaper00061818; WBPaper00065158
- ttx-1 (Homeobox protein ttx-1): enriched, WBPaper00050344; WBPaper00061651; WBPaper00061818; 1 more
- zig-4 (Zwei Ig domain protein zig-4): enriched, WBPaper00050344; WBPaper00061340; WBPaper00061651; 1 more

Genes expressed here: enriched, WBPaper00050344 (1811):
ftr-1, attf-6, dbd-3, ptc-1, F15B9.8, K02D10.4, cmd-1, miz-1, scrm-1, mce-1, nrsn-1, tig-2, ztf-16, nmtn-1, bath-42, C34B4.3, tdo-2, fbxa-30, F42A6.6, dhhc-2, M01G12.14, sulp-2, fis-2, prel-1, syx-5,
ZK673.2, Y97E10C.1, glb-11, ife-5, tag-307, C34B4.4, dct-6, nhr-120, nssp-85, ZK813.5, F02D8.4, F23F12.12, D2023.6, ash-2, C18A3.7, F27D9.7, mec-7, Y82E9BR.14, mrps-6, dhhc-1, rab-6.1, snf-3, aexr-3, tbx-2, F54D5.23,
C06E7.2, Y37D8A.25, C29H12.6, magu-4, rpl-23A.1, nos-2, pkn-1, rpb-4, Y67D2.8, F44E7.4, rskn-2, aps-3, ddb-1, his-53, C29E4.15, hsp-4, T07D4.5, daf-25, nlp-61, F47B10.8, C34C12.7, C27A2.8, snb-1, F48C1.5, F25B4.7,
pho-5, tag-164, pfd-6, nssp-5, dhhc-11, trpp-6, unc-42, dgk-4, K11D12.12, C02F5.12, B0252.3, F13D12.8, rpc-11, C34D4.4, ipla-2, pifk-1A, lit-1, tbc-8, F36H9.5, xpg-1, puf-9, hgap-2, zig-8, nlp-11, B0207.2,
scd-1, F26E4.3, T28F4.4, rom-5, F09C8.2, Y59A8B.12, rbg-1, znf-207, ugt-34, his-10, dpm-3, cyp-35A3, F22F7.7, nssp-66, mdt-22, cyp-25A1, nssp-12, pitr-5, alh-4, mrpl-22, T23G5.3, Y46D2A.2, rpb-10, vps-28, swd-2.1,
C05C9.2, W02D9.4, T07F12.4, Y55B1BR.7, C08D8.7, hlh-11, R02F2.6, B0205.13, col-60, F49H12.4, B0001.3, F42A9.9, slc-17.4, D1046.2, glf-1, calu-2, sec-24.2, ins-5, zmp-6, B0207.6, rde-3, mrpl-55, mzt-1, C06A12.3, Y50D7A.10,
mtd-1, dnj-3, Y47G6A.30, unc-115, F09G8.7, Y45G5AM.3, K05C4.2, F59C6.18, del-5, C02G6.1, mics-1, fig-1, T25B9.8, nhr-4, C26F1.3, Y59E9AL.36, dnj-13, dmd-10, rplp-2.2, ubq-2, F23F1.10, tsen-54, K01D12.9, F01G10.10, trpl-3,
ugt-64, irg-2, mfsd-6, R02D3.8, C05C12.5, C07H6.2, rpl-31, rab-10, nhr-68, gcc-2, F21D5.6, ZC443.3, col-162, F55C12.4, F09F3.14, rilp-1, cpg-8, M02A10.1, lir-1, C56E6.7, F53F4.16, F15D4.5, W10G11.19, rpb-11, F20D6.8,
attf-2, dhs-19, ddp-1, chw-1, sec-24.1, gdi-1, snr-7, F47F2.1, fkb-4, allo-1, gst-33, asps-1, gpdh-1, H04D03.4, Y54E5B.6, C54D10.9, sur-6, pac-1, ndab-1, C32D5.8, larp-5, F25F8.1, tmed-1, Y54G2A.18, rpb-5,
M04F3.4, hot-1, Y54G11A.2, glam-1, R07E5.7, T13F3.6, arle-14, F30H5.5, F59B10.2, ntr-1, egl-4, Y62F5A.12, F21C10.3, sir-2.1, T21H3.5, gon-4, aakg-3, C34B2.4, Y69A2AR.22, K10B2.4, mrck-1, T19H5.4, T10E9.8, rbg-3, seld-1,
R13D11.4, ubc-12, set-6, B0334.13, fog-2, fos-1, F43H9.4, F41B4.3, C25F9.15, spp-31, T08B2.4, sod-3, mfb-1, his-6, Y73B3A.18, ztf-27, Y87G2A.18, gpa-11, ivns-1, rpb-8, B0454.26, hpl-2, rhgf-1, shq-1, lfe-2,
F46G11.2, C14H10.2, ZK863.1, kin-4, C52B9.10, sma-5, F21C10.17, nssp-84, E02H1.6, ccf-1, C35D10.7, nth-1, zhp-1, M106.7, nhr-122, syp-2, F43C1.7, epac-1, lin-61, C46C11.3, rhr-2, melo-1, F19B2.6, unc-14, R102.11,
lmd-2, tmem-189, rab-14, Y71F9AL.21, cox-18, ace-1, zipt-15, F27D4.6, tmed-10, spe-55, F12E12.1, Y38A10A.7, F26H9.5, F37B12.1, F32D8.7, bus-6, his-8, C16C8.14, K11H12.7, ari-1.3, dpy-13, ttc-1, nduv-3, ins-6, mdt-28,
F20D6.5, Y57A10A.29, Y105E8B.7, K07A12.8, F13G11.144, cic-1, ssna-1, lgg-2, F40F4.7, rad-23, rpb-7, T26A8.4, F55G1.6, egl-30, srdf-2.2, mans-3, gcn-2, nhx-9, spg-20, ptr-23, znf-706, hsp-16.1, cgp-1, T13H2.7, ZK154.6,
tag-293, apc-10, mrrf-1, flp-27, T11F8.1, C10C6.7, zig-5, atat-2, max-2, F37C12.21, F54C8.7, M03F4.6, T19D2.3, R05D7.3, clec-206, mrps-27, ran-1, F28F5.6, aipr-1, Y57E12AL.6, nlp-34, W05H7.1, phip-1, F44E2.10, marc-4,
clec-225, gcy-19, Y39B6A.37, T10B11.5, cal-2, R12E2.7, lin-15B, cpz-1, bli-5, col-58, nhr-135, ugt-29, arrd-17, F33G12.7, srr-6, warf-1, orc-4, kbp-5, F57B9.8, nhr-92, srp-8, lmtr-3, F53A10.2, cutc-1, snr-4,
F56A11.4, tent-5, pycr-1, M01E5.2, larp-1, efn-2, ras-1, nlp-21, B0457.6, gtnt-2, ZK669.5, C50F4.4, blos-2, nhr-50, nspe-7, thum-3, ZK154.1, tmem-258, Y87G2A.16, T07D10.1, ech-1.1, Y65B4BL.4, lido-15, C49H3.12, F55A11.6,
ugt-28, sad-1, syg-1, Y69H2.15, nhr-21, his-54, tag-77, F59A7.5, usp-46, svh-11, W01A11.1, F52H2.1, skr-18, tbc-12, spig-9, pas-3, frm-7, vab-19, romo-1, ins-37, lgg-3, hif-1, C48B4.9, rpl-35, Y71H2AL.2,
rsd-6, npr-15, ugt-14, his-74, fau-1, tag-96, aat-2, nekl-2, cuc-1, btb-9, abhd-5.2, Y45F10C.1, Y54E10A.17, immp-2, T16G12.8, Y55B1AR.2, daf-16, ugt-66, mdt-17, dnj-26, aat-3, nhr-138, F30F8.9, baz-2, Y40C5A.4,
tgs-1, rund-1, der-2, R05D7.7, K02E11.5, mff-1, T12G3.6, natc-3, C45B11.2, F38B6.6, atx-2, ksr-1, T13C2.2, R05D3.8, Y17G7B.17, K12H4.3, Y36E3A.2, igcm-3, his-56, K01D12.8, ZC132.3, Y23H5B.5, kcnl-2, T02E1.8, clec-8,
cebp-2, dsbn-1, peli-1, ins-22, Y75B8A.7, srr-5, egl-9, mec-2, slrp-1, prx-10, F34H10.3, bus-19, C03H5.3, scav-2, popl-7, ZK632.9, nssp-79, C09G5.13, W07G4.5, Y43F4A.1, arrd-18, Y52E8A.2, F52C6.2, wdr-31, egrh-1,
prp-18, istr-1, moc-2, nssp-89, nhr-106, ptr-1, ints-4, ufd-1, nhr-215, R12E2.14, dph-7, dscc-1, pph-1, cpb-1, nhr-170, dlat-2, F26D11.4, W09G3.8, Y39E4B.6, K06H7.7, dct-11, zmp-5, Y54E5A.8, F19B10.1, nas-28,
sax-2, F46F2.12, K03H6.4, C17G10.7, B0432.10, ram-5, T19D7.5, hsp-16.11, K07E3.1, ugt-8, atx-3, ZK896.5, marc-3, DH11.2, zfyv-19, nhr-177, ceh-58, cpin-1, B0035.18, kbp-1, F56C9.10, rbc-1, nlp-5, adr-1, ncx-4,
nlp-15, R04F11.2, pde-2, coq-1, arch-1, Y53G8AL.1, Y38F1A.2, nhr-45, R08D7.5, pmp-1, Y47G6A.35, ceh-41, cyc-2.1, sec-16A.2, T19A6.1, copb-2, C16C8.16, swt-7, F45E12.5, cyp-33A1, mes-3, cyn-12, his-58, mdh-2, flp-15,
T23G11.4, nstp-2, F09E5.11, T03G6.3, vsra-1, Y47D3A.32, his-29, cdc-42, nhr-88, rfgp-2, F42G4.5, knl-3, ntl-11, col-157, C37C3.2, C50F4.16, ceh-88, rpoa-12, vps-60, R12E2.15, unc-57, sox-4, pab-2, rpl-27, ptp-3,
sbds-1, C32E12.1, Y53F4B.12, F36H9.7, F46A8.7, lips-1, drd-1, nta-1, C25H3.14, T08G11.8, his-2, sup-36, egl-47, C05G5.1, ipla-7, W05F2.4, erh-1, chd-3, T04C9.3, ztf-9, Y67D8C.9, clp-9, gpa-12, C27C12.1, Y7A5A.6,
cfap-36, phm-2, Y111B2A.33, F28H1.5, viln-1, eor-2, T12D8.10, F21A3.3, pqn-72, his-26, nssp-86, set-22, R06C1.4, ncl-1, T06D8.9, lbp-4, F40A3.1, C06E4.3, T25D1.3, C10B5.3, R13H4.5, M02B1.3, tag-89, AC7.3, hum-7,
glb-15, C07C7.1, Y73B6BL.29, C02B10.4, dcap-2, mrps-14, gst-4, hot-9, nlp-57, elof-1, F10E9.7, tsct-1, epn-1, nhr-1, srlf-32, C04F12.8, C33D9.3, fbxa-79, syg-2, mob-1, skr-16, ugt-22, far-3, mrps-33, F35C11.6,
dib-1, T04F3.5, W09G12.9, mxl-3, dbd-9, npp-5, cah-6, hst-1, F56D5.3, F21A9.2, C09E7.7, rbm-39, F13C5.1, lig-4, K01A2.4, snt-4, ztf-26, xbp-1, fmo-4, K07C11.10, nhr-255, T16H12.3, nuaf-5, T14G8.3, fozi-1,
rps-20, C48B4.7, smcr-8, clec-142, Y18H1A.4, F44E2.9, F09E5.10, C28G1.6, slc-25A29, col-104, F35F10.14, ras-2, ZK470.2, ZK121.2, aps-1, lec-2, F26D11.1, C25E10.5, linc-90, cox-6B, F18E3.11, mps-2, spig-10, F56F10.2, Y17D7B.4,
C35D10.17, ZK1307.9, M57.2, nlp-80, Y37D8A.6, mrpl-18, cri-2, col-130, C49C3.6, cwf-19L2, ulp-3, cul-6, rig-3, nep-21, T04C12.11, Y105E8A.21, F56A8.4, mlc-5, sri-20, ngat-1, T16G1.6, madf-1, E02C12.8, lelo-1, nssp-33,
ntl-4, T28F4.1, lag-1, F13A7.11, F32H5.3, D2023.1, smr-1, C36B7.6, ugt-36, F58E2.3, gar-3, lys-6, mrp-2, ath-1, C46H3.2, mapk-15, his-66, ubh-1, lin-10, grd-6, rgs-7, F01F1.14, mom-4, W01A11.7, pir-1,
F43B10.1, mdmh-35, D2023.3, cwc-15, CYTB, arx-1, srt-68, gna-2, K04C2.5, nlp-30, F57C7.11, K01F9.2, ins-30, mfsd-8.5, nhr-43, Y45F10B.13, gly-6, sms-1, Y43E12A.2, ogt-1, his-42, his-19, hmg-11, C14B9.3, F52F10.2,
C02F5.13, ZK1127.13, F49C5.11, sedl-1, Y40B10A.9, his-62, his-64, chpf-1, Y52B11A.8, ubc-16, mif-3, C07A9.12, T06A4.1, bath-7, H35N09.1, M60.6, Y38A10A.2, Y39B6A.3, Y38H6C.8, col-115, M02H5.8, smn-1, gcy-22, C01G12.16, T02D1.8,
F07C6.3, F16B12.4, K02F2.5, C09E7.4, gei-4, dhfr-1, Y49A3A.4, Y73B6BL.12, Y11D7A.7, T24F1.4, xbx-3, sto-2, ZK512.11, rab-39, ZK550.6, byn-1, kvs-4, mppe-1, cyp-31A5, btb-4, Y54E2A.10, C01C10.2, spig-1, C31H5.4, baf-1,
F36D1.9, ZK632.11, npr-26, mig-15, fbxa-153, ain-1, cyp-25A3, srh-166, nhr-287, psr-1, his-71, ldh-1, C09E9.1, F11A10.6, K10B3.1, bath-15, F31C3.6, sek-1, F23F1.2, W02H5.14, gcy-28, mca-3, ncx-7, C23G10.2, F26A1.1,
lin-8, F32H2.10, ulp-4, rpap-3, C54E10.1, cyn-11, nssp-82, F14D2.15, gpd-2, Y60A3A.16, C02E7.7, F36A2.9, H06I04.13, rme-1, C26D10.4, nlp-53, eaf-1, F11D5.1, cdr-4, T05G5.5, unc-18, C26B9.6, Y105C5A.1280, pgph-3, M03B6.1,
mpk-2, T05H4.11, rege-1, F55H12.2, zip-2, T09A5.15, skr-2, twk-49, ZK688.11, F35H10.5, aps-2, oac-1, K08E4.2, tbc-18, F22E5.6, let-19, rde-4, Y38H6C.24, ned-8, ttll-12, F40H6.6, arl-5, sqst-1, F48F7.5, prp-8,
phf-31, T04C12.8, clec-239, dkf-2, hpo-26, F28F9.3, agmo-1, Y9C2UA.1, mag-1, nlp-59, eif-3.K, C33F10.4, algn-13, ndx-9, haps-1, fbxa-55, chil-24, orc-5, rpb-3, grd-5, C25H3.17, Y39A1A.24, C28H8.5, npp-1, obr-4,
nhr-84, rab-37, T20D4.17, flcn-1, mig-2, anc-1, C43E11.9, D2005.3, C02B8.6, fbxa-215, F39D8.3, ptr-9, rde-10, math-37, fbxa-111, F09G2.2, fut-8, ecps-1, C14C10.2, C48B4.13, C49A9.10, C31H2.3, ctbp-1, ccch-1, F09G2.8,
marb-1, F49C12.9, F54D11.3, C32H11.7, rps-15, nlp-88, R07E4.3, W06D11.3, F36H5.8, F10G2.7, gpx-1, col-12, alh-3, dmd-7, his-45, taf-11.2, crh-1, C02D4.16, mtx-1, msra-1, C14B1.3, pas-1, nhr-34, gem-1, M01E5.3,
gstk-1, pmp-2, Y39A1A.3, saeg-1, gei-1, W02F12.8, srr-4, snx-6, R02F2.8, lsm-6, srz-97, C49F8.1, dohh-1, crp-1, erd-2.1, C29H12.2, F13G3.10, cah-1, cec-3, C14B9.10, pssy-1, ZK994.6, bigr-1, clh-1, trf-2,
F16A11.9, C30E1.4, F56A8.5, rab-1, mam-8, ltd-1, R03A10.5, syd-1, fpn-1.1, R11H6.5, F52G3.1, rga-1, pbrm-1, swsn-9, skr-1, cab-1, Y105C5A.1272, rnp-3, set-19, T28D9.4, fbxa-147, nas-27, F45E10.2, anp-1, nlp-31,
gtf-2F1, Y44A6C.1, smc-5, die-1, tin-9.1, ZK1320.11, mdt-18, atg-2, cdf-2, memi-1, col-38, nssp-91, cul-5, F25H2.4, lsm-7, rps-10, C25G4.3, iscu-1, flp-16, asb-1, F18H3.4, F46G10.2, wts-1, set-15, eak-7,
Y53F4A.2, fkh-10, F31D4.10, srh-70, ZC487.1, nlp-89, str-227, gtf-2H1, snpn-1, mrps-21, mtx-2, aex-2, nlp-33, C48D1.1, npr-7, F22F7.2, H23N18.5, ragc-1, W05H12.2, C18B2.4, lrr-1, unc-95, Y54G9A.5, taf-13, nhr-26,
prhg-1, C11E4.6, T03F6.9, sec-61.G, rfl-1, tric-1B.1, gpb-2, F47B8.3, F14B8.6, B0205.1, C49F5.3, Y48G1A.2, srr-10, hop-1, emre-1, txbp-3, H06H21.8, tac-1, T24D5.2, C01A2.4, mec-12, T23F2.5, rnh-2, T14G8.4, ZK856.16,
C05C12.4, K09E2.3, nstp-1, oxy-5, hmit-1.1, prk-2, asg-2, Y62H9A.11, rpt-6, tomm-7, tli-1, F07C6.2, K04C2.3, lron-3, pen-2, repo-1, K07A1.1, T27A1.1, nssp-76, Y37E11B.2, T21G5.2, rpb-12, aos-1, W02B12.13, hil-5,
cah-3, F46C5.10, C08G9.1, ubl-5, npax-4, K02E11.4, ZK1055.7, nssp-14, Y41E3.22, clp-4, F18C5.10, lin-24, asna-1, C25F6.1, F29B9.11, pugs-9, nekl-4, nhr-101, F19H6.6, smgl-1, F27E5.7, Y43F4B.10, lin-59, sac-2, R11D1.3,
kcnl-3, C46F11.6, K04G2.7, txt-6, nlp-10, rab-5, unc-108, lin-11, nhr-71, C49H3.3, T13C5.6, M7.12, T01C3.3, F18E3.13, Y38E10A.24, kbp-3, tlf-1, C05D11.1, nhr-9, nlp-36, bar-1, pzls-1, ZK105.6, grl-27, pfs-2,
F53F1.4, slc-17.1, vtip-1, kxd-1, daf-19, F41F3.3, npr-18, F17E5.2, tag-321, sam-4, pid-1, dyb-1, pbs-6, lab-1, ttbk-7, R01H2.7, suds-3, his-68, txt-19, F34D10.3, rpb-6, seip-1, pifk-1B, mvb-12, rpl-30,
R04F11.5, skr-17, Y41D4A.6, F54C9.3, math-18, nhr-16, smim-14, ndab-2, lsm-5, ubh-2, C01H6.4, app-1, mrps-7, F31E3.9, E_BE45912.2, rps-27, gldi-4, C16C8.11, che-1, F14D2.11, T19C4.5, gcst-1, nssp-81, T22B7.3, tub-2,
lipt-1, C35A5.3, tre-1, R07B1.13, gop-3, alfa-1, C53B4.2, snpc-3.4, nhr-104, fmo-1, sqv-4, sftb-6, fbxa-59, F58H1.8, gpc-2, F43G6.8, chil-13, T24H10.1, Y73B6BL.288, K04G7.1, F35C12.5, F59D12.3, C54E10.3, his-21, F19B10.13,
tbb-6, idhb-1, scav-3, his-18, ZK673.11, F17C11.4, grl-2, F32D8.5, tofu-5, mtl-2, F44E2.6, M01E5.4, C01C4.2, T10F2.5, dmd-4, cng-1, Y48G8AL.12, F48E8.4, tag-68, spcs-1, lsm-1, pgs-1, haao-1, glb-17, R11D1.13,
his-14, atfs-1, F54E7.9, mrpl-34, hus-1, F09E5.12, znf-598, pfd-4, ZK757.1, jmjd-2, ndua-2, F40F8.3, his-51, ZK418.5, secs-1, F22H10.3, frpr-7, klp-3, slcf-2, eak-4, Y50D4B.2, col-48, T07E3.4, egl-21, cyp-31A3,
sucl-1, fbxa-37, F35H10.6, C26F1.1, C23G10.7, R02E4.3, xpa-1, rtfo-1, nex-1, col-107, nlp-76, Y46G5A.36, lin-28, fbxa-24, pus-1, acp-5, cyp-25A2, F49E12.12, C06A6.7, kca-1, his-34, Y32H12A.7, prcc-1, ZK669.2, W03D2.9,
nhr-263, col-45, azin-1, eat-20, csn-4, tgn-38, F27C1.1, affl-2, H34I24.1, coa-5, H06H21.11, F40F11.3, apc-11, Y111B2A.21, bir-1, ced-2, F09F9.3, bre-5, eea-1, F29A7.4, goa-1, fbxc-44, pdfr-1, str-268, his-48,
acy-4, Y116A8C.29, tomm-22, skr-20, grl-8, C46H11.10, ubc-23, mig-10, lin-29, C18H9.5, crls-1, cyp-29A3, his-59, Y105E8B.14, ubc-3, nhr-27, ztf-1, acs-20, lin-39, C08E8.5, ufm-1, lin-33, gtf-2H5, mrpl-41, vps-20,
W09B6.4, Y52B11B.1, C06G1.1, Y71G12B.23, W03G11.4, sqt-1, F54B11.14, F47D12.6, C46C2.3, nlp-7, F54B11.5, F27D4.7, C30H6.9, rgl-1, C10A4.13, Y47G6A.32, ncr-2, F38E11.9, F54E4.3, ZK154.5, Y51H4A.1, trpl-4, F08F8.6, ZK287.1, F58B3.6,
klf-1, F46H5.5, R05F9.9, cyp-35C1, snr-6, nhr-134, old-1, bath-30, C05E11.3, F44A6.4, srd-18, nssp-20, ZK666.15, ZC239.13, rsp-5, mff-2, mnk-1, F22H10.6, ifas-1, mec-10, cyp-13A6, Y51H7C.3, T28D6.4, C41G7.8, F48C5.2,
dpy-26, plst-1, col-169, Y39A3B.3, T24D1.3, H25K10.1, rpb-9, C35A5.6, blos-8, nsy-7, cnc-4, twk-30, Y111B2A.2, mec-18, F02E9.5, C33D9.8, cest-33, vha-17, C41H7.9, mip-1, snr-1, bath-44, klp-4, C28C12.12, C45B2.8,
Y75B7AL.5, chs-1, Y45F10A.7, C29E4.12, Y51A2B.8, kin-2, F52E1.2, lgg-1, F55D12.1, mop-25.2, srz-58, zfh-2, F14F9.5, arl-1, Y95D11A.1, col-65, C28G1.2, cbpl-1, vpr-1, teg-4, ZC84.7, kmo-1, sds-22, T23F2.4, K03H1.13,
rbm-17, R12C12.7, Y48C3A.18, lron-4, R07E3.4, K02E10.4, mxl-1, nlp-4, Y47H10A.4, lact-8, C56A3.4, drap-1, comt-5, Y54F10AM.6, F42A9.8, F12E12.12, rpl-36A, moa-2, Y47D3A.20, swt-3, T09B9.4, M110.10, pqn-65, F56H9.2, lim-4,
mrpl-54, lin-37, emb-8, ugt-37, Y47G6A.3, F17C11.11, ama-1, copg-1, cal-1, EGAP4.1, clec-146, urm-1, his-7, cest-1.2, ced-12, fdgt-1, C33D3.3, F19G12.9, mif-1, sftb-1, hrg-2, gcs-1, T27E4.7, C46G7.1, Y37E11B.7,
F55G7.4, T05H10.4, Y67D8A.8, mpc-2, ZC190.4, K09E9.12, gst-39, nhr-18, slo-1, F08G2.5, famk-1, Y48G8AL.16, rnp-5, nhr-109, F56D1.1, F40A3.3, F13E6.1, shc-1, mrpl-53, zyg-12, R05G9.3, W05H9.2, mel-46, nra-1, amt-3,
C02E7.6, T25D10.4, glrx-21, F31E3.6, alh-6, txdc-9, ZK1067.3, F14D7.2, F23C8.3, fbxa-91, C14C11.7, Y58A7A.3, mop-25.1, F36F2.8, plrg-1, nhr-178, T26C11.9, nhr-11, tat-5, dad-1, smc-6, C53H9.3, M106.3, ZK265.7, magu-2,
mys-1, kqt-1, catp-7, npr-2, hpo-18, C10G8.3, swsn-6, glb-27, etr-1, acd-4, cnp-2, Y97E10AL.1, mdt-26, C06E7.4, ins-3, ceh-48, ZK1236.9, col-61, R10D12.1, nlp-3, C34F6.9, M57.1, F42C5.9, damt-1, Y11D7A.3,
bath-29, mrps-23, C27F2.4, R03H10.6, R07E3.6, rpl-26, hrdl-1, F38A6.4, spig-7, Y19D2B.1, F43G6.10, jamp-1, sro-1, K05F1.6, F18E3.12, chat-1, pigg-1, frm-1, hnd-1, B0496.11, odc-1, hprt-1, K10C8.4, elac-2, F38H4.6,
plc-2, Y46G5A.18, F22E5.17, ugt-6, gnrr-6, anat-1, Y54F10AR.2, kcmf-1, his-11, eri-9, xnd-1, tag-243, F54E7.6, melo-2, trak-1, dgtr-1, gck-2, T16H12.2, R166.2, frpr-2, T01D1.8, C38D9.2, Y50D4C.9, flp-32, sqv-8,
npp-27, C17E4.10, nhr-31, Y48A6B.3, M163.1, lsm-3, fbxa-114, ZK353.10, F53A3.7, F55A11.8, E04F6.9, micu-3, unc-119, ugt-41, glb-3, ssp-31, kbp-4, pkhm-2, nhr-260, dbd-8, ndub-3, H05C05.2, T07A9.12, lbp-8, ptr-15,
F25H2.12, tass-1, col-120, srg-64, frm-10, exos-8, pek-1, K01A12.2, gpn-1, nipi-3, lrch-1, bath-46, F26F12.8, DC2.5, cnnm-1, K01B6.3, VB0393L.2, pold-1, gst-43, gpla-1, R05C11.4, F37A4.2, C49G7.10, twk-31, ntfc-1,
daf-31, wdfy-2, usp28, nhr-168, B0041.8, C30H6.5, ZC196.5, cee-1, mel-11, pch-2, C17E4.20, sike-1, glb-20, Y53G8B.2, his-4, aho-3, nrde-1, ZK1055.6, exos-3, ugt-50, M01H9.4, ttm-5, ari-1.1, F46H6.5, K12H4.5,
irk-2, pps-1, tads-1, fahd-1, srd-70, ugt-25, Y102A11A.3, cpsf-4, eif-1, dnj-16, C52B9.4, hbl-1, ZC247.1, R107.5, ave-1, R10E8.10, T19C3.3, C14H10.3, tra-4, nep-16, gst-10, his-47, R148.4, col-154, spo-11,
E02H1.1, gtf-2H3, exc-9, F57A10.4, mxl-2, F32B4.5, Y53F4B.45, F19B2.5, daf-4, C34B2.11, cox-14

Genes expressed here: enriched, WBPaper00050344; WBPaper00065158 (279):
ajm-1 anoh-2 arrd-4 arrd-6 avr-14 B0250.8 B0310.3 B0496.2 bbs-2 bpl-1 C03B1.10 C03F11.4 C05G5.3 C13F10.7 C16C8.5 C17H12.10 C25B8.8 C28H8.2 C30F2.2 C32E12.4 C33B4.4 C35E7.2 C37C3.11 C39D10.5 C41A3.2
C42C1.12 C42D8.9 C44C10.11 C48B4.3 C54E10.6 caap-1 cal-4 casy-1 cat-6 ccdc-12 cec-1 cec-2 ced-10 ceph-41 cepr-104.2 cest-32 chd-7 che-10 che-7 cla-1 clip-1 cpx-1 csp-1 ctc-2 D2096.10
dcp-66 ddl-1 dgk-5 din-1 dnj-22 dop-5 dyf-18 dyf-5 E02A10.3 EGAP5.1 egl-3 enee-1 F01E11.3 F02E11.7 F09F9.5 F10E7.9 F10E9.11 F11E6.10 F13E6.2 F13H10.6 F21A3.2 F25G6.1 F27C1.11 F28B12.1 F37A8.5
F41E7.9 F46B3.23 F46G11.4 F47E1.1 F49H12.3 F52D10.4 F54F7.10 F54G2.1 F54G2.2 F55D10.4 F56F11.2 F58H1.7 F59A2.5 F59G1.4 fbxa-137 fbxa-3 fbxc-53 fkh-8 flp-18 frpr-9 gcy-11 gcy-3 glb-14 glb-23 glb-6
glb-9 glc-4 gldi-3 gnrr-5 gst-31 gtnt-48 gyf-1 H10E21.5 H11E01.3 his-46 ifo-1 ift-43 ift-81 ifta-1 ilys-4 ins-17 ins-26 inx-19 irld-15 ist-1 jkk-1 jmjd-3.1 K02E10.7 K06A4.2 K07B1.7
K07F5.6 K08C7.4 K09C6.3 K09D9.1 K09E4.4 K09F6.10 K10C9.1 K10G9.2 K11H3.3 kcnl-4 lgc-31 lgc-49 lin-15A lin-2 M01G12.9 M02D8.7 M03C11.1 M04D8.7 M6.4 madf-4 maph-9 marc-5 mdt-19 memb-2 mfap-1
mgl-3 mks-2 mks-6 myrf-2 ncs-1 nfki-1 nhr-124 nhr-15 nhr-158 nhr-159 nhr-167 nhr-268 nhr-36 nhr-40 nhr-42 nimk-1 nlp-119 nlp-41 nlp-45 nlp-47 nlp-50 nlp-55 nlp-60 nlp-78 npr-1
npr-34 npr-4 npr-44 nssp-28 nssp-3 nssp-36 nssp-39 nssp-61 nssp-62 oac-26 osm-6 pdl-1 pgal-1 pghm-1 plc-1 prp-40 R01E6.7 R04E5.8 R07H5.11 R102.2 R10H10.4 rab-28 rbm-5 rbr-2 rgs-2
rgs-6 ric-19 ric-3 ric-4 rpom-1 rrf-2 sbt-1 scd-2 set-23 shl-1 snt-1 snt-2 snt-6 snu-23 sprr-2 srg-50 srh-187 srt-53 sulp-1 svh-1 T01C3.2 T04A8.18 T05B11.7 T07G12.3 T08A9.13
T09F5.12 T13C2.7 T16A9.3 T18D3.1 T19D12.6 T21B4.15 T23B5.4 T23F2.2 T24C4.3 T25B6.4 talp-3 tbc-16 tcer-1 teg-1 thoc-2 tlp-1 tmc-1 tmem-138 tos-1 trk-1 tub-1 twk-14 tyra-2 ubc-1 uev-2
unc-10 unc-2 unc-36 unc-41 unc-54 W04B5.2 W05B10.4 W05H12.1 wbp-4 xbx-1 Y102A11A.9 Y17D7B.3 Y17G9B.5 Y18H1A.2 Y37B11A.3 Y38H6A.5 Y39B6A.13 Y39F10C.1 Y41E3.6 Y43F8C.11 Y45G5AM.4 Y50C1A.2 Y54G2A.12 Y71G12B.35 ZK418.11
ZK682.7 ZK84.2 ZK858.5 ZK899.7

Genes expressed here: enriched, WBPaper00050344; WBPaper00061651 (46):
R02F2.1, ZK1290.10, ptp-4A2, atf-7, F45D3.4, his-35, nhr-105, ZK1290.14, his-41, msa-1, E04D5.4, T23B3.2, nhr-38, nssp-50, xbx-6, nssp-41, C39B10.7, C13G3.1, gei-3, egl-13, ZC449.4, W05H9.3, F44E5.4, dpsm-1, nhr-185,
hen-1, C06E2.1, R06C1.6, Y94H6A.10, cup-5, gsp-2, eri-12, B0393.5, unc-43, his-37, nhr-97, T01G1.2, T27A10.2, T09A5.14, H10D18.5, M03E7.1, shk-1, ugt-32, eat-3, klu-2, akt-1

Genes expressed here: enriched, WBPaper00050344; WBPaper00061651; WBPaper00065158 (54):
- apl-1 (Amyloid-beta-like protein)
- arcp-1 (ANK_REP_REGION domain-containing protein)
- asd-2 (K Homology domain-containing protein;RNA-binding protein asd-2)
- C23G10.5 (F-box associated domain-containing protein)
- C35E7.11 (Glutamic acid-rich protein-like)
- C36B7.3 (uncharacterized protein)
- ceh-23 (Homeobox protein ceh-23)
- ceh-54 (Homeobox domain-containing protein)
- cmk-1 (Calcium/calmodulin-dependent protein kinase type 1)
- dac-1 (Dachshund homolog dac-1)
- daf-28 (uncharacterized protein)
- dmd-9 (DM domain-containing protein)
- F18E9.1 (ELM2 domain-containing protein)
- F19C7.8 (SH3 domain-containing protein)
- F20A1.4 (HMG box domain-containing protein)
- F20D12.7 (Ion_trans domain-containing protein)
- F22D6.15 (uncharacterized protein)
- F23D12.3 (SCP domain-containing protein)
- F40F8.4 (Fatty-acid and retinol-binding protein 1)
- F53F8.6 (uncharacterized protein)
- F54D1.1 (KHDC4/BBP-like KH-domain type I domain-containing protein)
- F58F9.1 (uncharacterized protein)
- F59C12.3 (Angiomotin_C domain-containing protein)
- flp-6 (QQDSEVEREMM)
- gcy-18 (Receptor-type guanylate cyclase gcy-18)
- gcy-23 (Receptor-type guanylate cyclase gcy-23)
- guk-1 (guanylate kinase)
- ida-1 (Receptor-type tyrosine-protein phosphatase-like ida-1)
- ins-14 (INSulin related)
- K01A12.4 (Protein quiver)
- linc-7 (ncRNA)
